Phenotype: normal histone H3-K9 dimethylation at telomere during vegetative growth
Species: Schizosaccharomyces pombe
Database: PomBase single-locus phenotype annotations
Description: A cellular process phenotype observed in the vegetative growth phase of the life cycle in which the dimethylation of lysine at position 9 of histone H3 in telomeric regions is normal (i.e. indistinguishable from wild type).
Identifier: FYPO:0002359
Synonyms: normal histone H3K9me2 at telomere during vegetative growth; normal telomeric histone H3-K9 dimethylation during vegetative growth
Parent terms: is a normal histone H3-K9 methylation during vegetative growth

Genes whose perturbation gives this phenotype (4):
- mlo3 (RNA-binding protein Mlo3): mlo3delta (deletion, Co-immunoprecipitation experiment) PMID:21436456
- rap1 (telomere-binding protein Rap1): rap1-7A (amino_acid_mutation, Not assayed or wild type, Chromatin immunoprecipitation experiment) PMID:31131414
- swi6 (heterochromatin (HP1) family chromodomain protein Swi6): swi6-KR25A+SV40NLS (fusion_or_chimera, Not assayed or wild type, Chromatin immunoprecipitation experiment) PMID:22683269; swi6delta (deletion, Chromatin immunoprecipitation experiment) PMID:22683269
- cid14 (TRAMP complex poly(A) polymerase subunit Cid14): cid14delta (deletion, Chromatin immunoprecipitation experiment) PMID:22683269
